Gene set: Cercopithecine betaherpesvirus 5 interleukin-10 (gene: UL111A)
Species: Homo sapiens
Database: Enrichr library Virus-Host PPI P-HIPSTer 2020
Set type: human proteins that interact, or are predicted to interact, with a virus or viral protein
Resource: http://phipster.org/

Genes (26):
- SH3GL2 (SH3 domain containing GRB2 like 2, endophilin A1)
- SPTAN1 (spectrin alpha, non-erythrocytic 1)
- IL7R (interleukin 7 receptor)
- FN1 (fibronectin 1)
- ATM (ATM serine/threonine kinase)
- SRC (SRC proto-oncogene, non-receptor tyrosine kinase)
- IL20 (interleukin 20)
- IL10RA (interleukin 10 receptor subunit alpha)
- ESR1 (estrogen receptor 1)
- IGF1R (insulin like growth factor 1 receptor)
- STAT3 (signal transducer and activator of transcription 3)
- AP2A1 (adaptor related protein complex 2 subunit alpha 1)
- MSN (moesin)
- STAT1 (signal transducer and activator of transcription 1)
- BAG3 (BAG cochaperone 3)
- CTNNB1 (catenin beta 1)
- HSPA4 (heat shock protein family A (Hsp70) member 4)
- GRB2 (growth factor receptor bound protein 2)
- YWHAQ (tyrosine 3-monooxygenase/tryptophan 5-monooxygenase activation protein theta)
- VCAM1 (vascular cell adhesion molecule 1)
- YWHAE (tyrosine 3-monooxygenase/tryptophan 5-monooxygenase activation protein epsilon)
- PSMD1 (proteasome 26S subunit, non-ATPase 1)
- APP (amyloid beta precursor protein)
- TMEM98 (transmembrane protein 98)
- IL20RA (interleukin 20 receptor subunit alpha)
- EP300 (EP300 lysine acetyltransferase)
